Adult_Liver
Homo sapiens, Harmonizome dataset Roadmap Epigenomics Cell and Tissue Gene Expression Profiles

Set type: cell type or tissue
Association: gene-cell type or tissue associations by differential expression of gene across cell types and tissues
Measurement: gene expression by RNA-seq

High expression (1162):
GSTZ1, NADK2, C8G, KDM8, HPX, PXMP2, HSD17B13, ALAS1, SLC27A5, PLGLB1, PLGLB2, MMUT, TTC36, CPT2, SHBG, SERPINC1, RDH16, DHTKD1, ECHS1, ALDH8A1, MGMT, A1BG, KLKB1, BAAT, SIRT5,
EHHADH, RIDA, HMGCL, CYP2E1, GCDH, DMGDH, RCL1, SLC25A15, FGGY, BPHL, GRHPR, C9, ZNF684, PCCA, SLC22A1, HSD17B6, SPRYD4, CLYBL, LEAP2, MUSTN1, F12, ACAA1, CYP2D6, SHMT1, ACAA2,
NIT1, SCP2, DHODH, CBR4, IVD, BTD, BCKDHB, ACOT4, CNGA1, MAIP1, NTHL1, HINT2, POR, ASL, IDNK, ATF5, SORD, FAHD2A, PANK1, AMDHD1, LEPR, ALDH6A1, TIGD2, ADI1, VTN,
PIN4, PCBD1, PHYH, BKGD, SEBOX, RBKS, LCAT, MTHFS, NUDT7, THNSL1, CRADD, FUOM, ACADSB, ABCB4, ACAT1, FAH, ATOX1, MMAA, HPD, ADCY10, HIBCH, SMIM19, SLC9B2, MTHFD1, FXN,
TCP10L, ITIH4, DCXR, PIGP, ECI2, C11orf71, HSCB, ACOX1, PDSS2, SUOX, PEX11A, SDSL, FTCD, ALDH9A1, DHRS1, PC, GGCX, CYP4V2, MT1F, GLS2, PNPLA4, RMDN2, TFR2, ACOT13, FMO4,
IFNAR1, CTH, SARDH, TMEM220, PEX11G, ETNK2, PUS3, PCTP, HSD17B4, SLC38A4, LRG1, FAXDC2, NUDT6, RDH5, ANG, VMO1, ABHD6, NIT2, PMPCA, GPLD1, TCAIM, CMBL, HAL, CYB5D2, DGAT2,
EBAG9, SUCLG2, LRRC28, MCEE, HAGH, ELAC1, CHCHD5, MSRA, PEX19, DECR2, BDH1, PCCB, HIBADH, SLC41A2, CCT6B, SFXN2, CYB5A, CIDEB, PPP2R1B, ADAMTS13, HGFAC, PFKFB1, CISH, ALDH2, TMBIM4,
PECR, SCCPDH, SERPING1, LAMTOR2, IL1RAP, SLC47A1, ALDH7A1, TMEM192, SLC25A20, C1RL, ACOX2, EPHX1, BORCS7, DBT, TTC38, PTS, SULT1A1, ENTPD5, POLR2F, TLCD4, TMEM45A, SYAP1, ECHDC3, CNKSR3, EMC4,
XKR9, CFAP68, ALDH5A1, GLYCTK, CES1, HSD17B8, TMEM254, TMEM205, CERS2, ALDH1L1, CFB, ACY1, C4A, ALKBH2, CTSO, ABHD15, FDX1, EEF1AKMT1, GGH, MTCH2, SEPHS2, IMMP2L, CAT, ABCD3, SULT1A2,
GCSH, SLC25A42, TMEM53, HSD17B10, ACAD11, WNT11, DHRS4L2, C4B, TXNRD3, CDO1, CLPX, BCKDHA, GALK1, DECR1, PIGV, ACOT1, MMAB, ARSD, LARP1B, GNE, TST, AOX1, ACOT2, SEPSECS, PLCXD2,
TSKU, DERA, ALB, SLC16A13, ALAD, XYLB, ASB13, HGD, ITIH3, PCSK6, ACADM, ZNHIT1, TTC39C, TMEM35B, ADHFE1, GLUD1, AK3, SOCS2, GCHFR, PLPP6, AADAT, AMT, ETFDH, CLN5, OGDHL,
SERPINF2, LYRM1, NDUFC2, GAMT, PTGR1, NAT1, C2, PEMT, SGK2, TMEM14A, DCAF11, C1orf53, CHCHD10, GRPEL1, LAP3, ZNF511, SRD5A1, SLC27A3, DEPDC7, ACSL1, C5, ERLIN1, PXDC1, PLIN2, TUBE1,
TACO1, PCK2, AS3MT, CPEB3, DNAJC25, PGM1, FOXRED1, SLC39A11, MFAP3L, DNAJC19, SOD1, ARHGEF26, ASGR1, ST6GAL1, TEX30, CIAO2A, ORMDL3, RNF170, KHK, CD302, SLC25A33, CLTRN, FBXO8, CCDC142, SLC1A1,
UQCC5, HYPK, PIPOX, FMO5, NAAA, AFMID, GCFC2, STEAP3, CPT1A, SHLD2P1, GUSB, TMCO6, APMAP, GGACT, TF, CFP, MSRB1, PEBP1, PROS1, AIG1, GNRH2, LONP2, LACTB2, HS3ST3B1, DHRS4,
CDNF, HACL1, ABAT, SETD9, C1QTNF3, BCO2, AQP11, MDP1, MICU1, ANXA9, ZCCHC9, OSBPL11, NKIRAS1, AMACR, FBXO25, APOM, QDPR, C1R, ECHDC2, SMPDL3A, ETFRF1, PDZK1, C1D, ALDH4A1, PMM1,
CCDC28A, CDC26, ECHDC1, SLC25A18, GRAMD1C, CREM, ALG14, FAM185A, RNASE4, TSFM, SEC62, CD14, SAR1B, SDHD, GAS2, MAP2K1, TK2, SLC27A2, RNFT1, OCIAD2, CMTM8, MPC1, HDDC3, DGCR6L, ST3GAL6,
NDUFAF6, RNLS, NDUFB6, RNF152, PLPBP, GLRX5, MCCC2, FXYD1, PNPO, CYP2J2, FMC1, GCH1, LHPP, ACTR3C, NSUN6, RMDN3, MYRIP, ASS1, GLIPR1L2, RNF13, NUDT12, C1S, ATP5F1EP2, PRPSAP1, SPCS1,
WWOX, HNMT, ZC2HC1C, GPHN, GOT1, NPHP3, CISD3, POLB, ZNRF2, PNMA6A, COX16, RAPGEF4, SLC13A5, MT1E, PEX16, DCAF10, COQ5, KLF11, MPC2, ETFB, FAM13A, HSDL2, ACBD4, ALDH3A2, TPMT,
PI4K2B, PBLD, HYAL1, DMAC1, DHRS12, AUH, ADK, STK16, APOA1, ADAMTSL3, LYPLAL1, FAM47E, CYP27A1, MAN1C1, TRAPPC6A, ETFA, NDUFB1, ANGPTL6, MGST1, RETSAT, SLC43A1, ANKRD46, GNMT, ACO1, SAT2,
RUNDC3B, ABCC6, ACAD10, ZNF563, SLC25A13, KLHDC9, BLOC1S1, TPRG1, C2orf42, FAM8A1, OCEL1, CDC14B, KLC4, SLC35B3, MFSD2A, GALT, MSRB2, GPAM, GAREM1, MPND, MIA3, C3, PEX7, IFT43, PMVK,
DHRS3, PDIA5, RITA1, MPST, NQO2, PPP1R3B, GCAT, GATM, NNMT, NUDT8, N4BP2L1, CRYL1, SLC31A1, NHLRC1, MGST2, NUDT13, COBLL1, PTGR2, SLC25A25, FAM149A, AGA, GFOD2, SIRT3, TMEM256, ZBED11,
DNAH6, SEC14L2, LPCAT3, FAAH2, SMCO4, RMDN1, ANKRD13C-DT, SDHC, GPRC5C, ENY2, EPHX2, GPT, PRG2, CRLS1, ZNF790, OXR1, JAGN1, SLC67A2, CES3, PURA, SMIM14, PHAF1, RHCE, SLC6A16, THAP5,
PPARA, CNTLN, ZFP1, SEC11C, ABHD2, ELP5, AGMAT, MPPE1, ECM2, MANEA, IFT88, SLC35D1, MST1, CCDC125, ARMC6, NDUFS4, MCCC1, CREBL2, TMEM140, GNPNAT1, DHFR2, NDUFC2-KCTD14, AKR1A1, AGL, PPFIBP2,
STBD1, TM7SF2, TMEM59, CYP21A2, TRMT10A, SLC10A5, C16orf95, POLR2I, TIPE1, NAXD, CPS1, MMACHC, HSD3B7, SDHB, SELENOP, CRYZ, ACBD5, ZNF576, LPIN2, CCS, GLUD2, STRADB, EIF4EBP3, MTCP1, REEP6,
MTARC1, ALG5, FRRS1, ZGPAT, ECI1, SMIM7, DNAJC17, RPA3, STPG2, MT1X, CLU, LDHD, NDUFC1, DISP1, SHB, ERP29, TMED5, SLC7A9, PRCP, SEM1, FSCN3, FUCA1, ETFBKMT, SURF1, GCLC,
SELENBP1, AKR7A3, SIL1, CDADC1, UQCRQ, CD200R1, RPP25L, AAMDC, ACP2, TMEM14B, GPT2, PLSCR4, GBP1, CROT, ACSM3, HLF, YIPF4, ARHGAP42, L3MBTL4, RSRC1, SNTB1, NR1H3, TMEM208, HOMER2, NT5DC1,
PGRMC1, EBP, NMRK1, SDHA, ZNG1E, NIPSNAP3A, RAB4A, PPA2, EBPL, SLC30A1, MTFR1, SYBU, ZNG1F, GRTP1, TOR1AIP2, CTBS, OMA1, PAOX, PRDX6, YAF2, SLC46A3, ZMYND15, NUBPL, COG3, LAG3,
DHRSX, SC5D, RABEPK, APOL1, TBX15, RPP14, GPER1, ERRFI1, TSTD1, ZCWPW1, ECH1, CDC37L1, ZSWIM7, MED8, INSIG2, RASGEF1B, SNAPC5, ABHD14B, CXCL2, DPYD, SLC66A2, RBIS, SLC67A1-AS, ADGRA3, NDUFB2,
HSBP1L1, TRIQK, WWP1, CHDH, PGRMC2, SLC25A30, RDH10, GK, SHFL, SH3BGRL2, DGCR6, GOT2, FAAH, IFIT2, ZNF680, BDH2, ACADS, SLC35A3, ATP5PF, NPL, PTP4A1, TMEM86B, VXN, COX18, ESPN,
SUGCT, CHPT1, BMPER, MOCS1, ISOC1, MTTP, SMIM12, IFT46, RNF130, SPATA6L, OSGIN1, ABCG2, MOCS2, SWSAP1, DDT, DNAJC12, TKFC, CMC4, TRPV1, CHCHD1, CD4, NAMPT, CCDC126, ABHD10, TMT1A,
SLC2A9, CD81, OTOA, FH, ARMC10, GSTK1, TP53INP1, MTHFD2L, ZNF22-AS1, FSAF1, FIS1, PHKA2, QNG1, RCAN1, ADAP2, CSAD, LNX2, CHN2, CTSL, CLDN1, KRTCAP2, GPAT3, SFXN5, ZFAND6, RWDD2B,
BLVRB, ERP44, SPHAR, OAF, NDUFAF1, COX14, RAB20, IGFLR1, CES2, LNP1, TCEA3, C19orf12, HSD17B11, IL17RB, LIPA, GATD3, MIA2, DPM3, IL13RA1, TRIB1, TAPT1, XBP1, FAM227B, DERL1, ACAD8,
TM2D3, PALM3, LIAS, DNAJB9, CISD2, PARP16, PPP1R3G, SMUG1, TMEM187, MACO1, VPREB3, ATPAF1, MAGIX, LSM3, TAPBPL, NDUFB5, CHRNE, MAN1A2, NAGS, SLC26A1, MAP3K13, ATP5ME, SGK3, KIAA1671, SDC4,
KYNU, AKR1C1, ZNF230, TTPAL, HSPE1, INSIG1, CLEC4A, PLIN1, SUMO4, MST1L, TMEM186, GPHRA, COPRS, ZFAND2A, MYO7A, SEPTIN4, FNIP2, PIGM, OSBP, NPC1L1, SLC13A3, ASB9, LACTB, FCGRT, CBS,
NAPEPLD, KCND3, RMND1, MRM3, LGMN, CTSZ, NIPSNAP1, FCER1G, ADIPOR2, IMP3, TNFSF13B, ISOC2, DCPS, GRHL1, IL6R, TUT1, FAM162A, TMEM177, NRBF2, DDX19B, GCLM, BRI3, COA4, ACP6, TOLLIP,
ABCC9, IFIT1, RND1, SNX4, BCDIN3D, AP3S2, TNFSF10, MEIG1, MLYCD, COX6A1, POLR3GL, ITCH, TGDS, ABCA9, PCYOX1, ZDHHC4, MT2A, ACYP2, WASHC3, TSPAN33, NDUFA3, PROSER2, HADH, MTRNR2L8, EDEM2,
TSPAN31, YIPF6, LCN12, DIABLO, TBXA2R, SDC2, SLC39A5, NAGA, CRIPT, GPD1, GFAP, GNPTG, ENPP1, ROMO1, PGGT1B, LARP4, TBXAS1, GTF2H5, NOTUM, BST2, RILP, COQ6, TSHZ2, HDAC6, UQCR11,
AKR1C2, NRDE2, PEX13, CRPPA, STOM, SPG21, PSMA2, HADHB, SYTL4, MFSD1, GPR146, DIPK1A, FAM229B, CLDND2, NINJ2, AQP7, HEBP1, GALM, F8, ZNG1C, IFITM10, ST7, CD72, ISCA1, IQGAP2,
C5AR1, ZNF252P, GTPBP10, CCDC25, FAM50B, HLX, CX3CR1, C8orf82, PAIP2B, NAA38, EMC3, VRK3, APIP, PPCS, ARL4D, MTO1, NDUFV2, OARD1, AKAP9, RNF5, TMEM179B, SOWAHC, CEBPA, SDF2, PRDX4,
CPM, CTSF, SLC35D2, EIF4E2, MBNL3, VCF2, CLMN, PET100, NDUFB4, CDK3, ABCA1, PIK3AP1, BID, C1GALT1C1, FRA10AC1, FAHD1, IRAK2, HHEX, NMT2, MALSU1, PAFAH2, NDUFV3, SLC35G2, REPS2, C1orf54,
MGST3, PEX5, LIME1, KLHL2, C9orf43, PLCG2, RDH14, NIPAL1, FITM1, SPTLC3, IFI6, LMBRD1, HACL2, SFXN1, C19orf38, PRRG4, TBCEL, METTL23, MYOM1, HAVCR2, CRYBB2, CCDC90B, SIK2, APBA1, BOK,
TUT7, ANGPTL4, MERTK, KLHDC2, OXSM, FAM177A1, DDRGK1, PRDX3, ZHX1, KCTD3, AIFM1, ASMTL, RASL10A, MPDZ, ABHD16A, FXYD2, ZNF277, TM2D2, INPP1, NDFIP1, TBCA, CATSPER3, AGFG2, TMEM143, MBTPS2,
MED11, EMC2, TLR1, KBTBD3, FRAT1, PLAAT3, ANAPC11, ITPR2, SPR, MPV17L, NAMPTP1, MTM1, COX6C, ZNF823, SLIRP, TRUB2, DEMA1, SWI5, KCTD21, GLRX, OVGP1, GLT8D1, GNAT2, DNAJC30, RSAD2,
TMBIM6, PEX3, CD163L1, GABARAPL1, OCIAD1, HTATIP2, CMC1, ETS2, NDUFA13, MICU3, PARP3, ITGA1, ZNF747, NGEF, PEX2, CD40, TIMM10, METTL15, TMEM230, LONRF3, DCUN1D1, SRA1, NDUFB8, MIX23, ATPAF2,
ADSS1, UGP2, HFE, PABIR1, NHERF2, SDHAF3, HDHD3, MESD, HEXIM2, HOOK1, SLC35C1, NTPCR, TLR3, NOAZFP, PCOLCE2, PHYHD1, UROS, UBE2L6, USP18, SSR4, PPIL3, PGAP3, THOC5, SLC2A4RG, IGFBP3,
PLA2G12A, MMADHC, ZNF268, ABCC2, DCAF6, TXNL1, SERPINF1, LINC01547, PPIG, ZNF442, MYO1B, CHMP2A, HPRT1, UBE2W, RETREG1, TMEM150A, RAB26, NSRP1, URB1-DT, CEACAM1, EXOC3-AS1, PDF, IFITM3, C1orf115, NSMCE1,
TIMM8A, CNPY2, STIMATE, CFAP206, DCUN1D4, A2M, CNDP2, CLDN12, MIMS2, DMD, SLC25A26, ALDH1B1

Low expression (1137):
ANKRD52, EME2, LRFN4, ZFP41, AMH, ZNF70, PROSER3, DPYSL4, SLC7A1, HDAC4, LRRC14, CRAMP1, MED22, ZNF587, INE1, RABL6, FBXL19, RNPS1, ZNF611, SLC7A6, LRP8, ASNS, MAVS, SLC25A36, NAA40,
CSNK1E, PKM, ZNF300, HASPIN, AACS, PIP4K2B, CEP131, UNC119B, SOHLH2, GIT1, ABCB9, C19orf44, SOCS7, BAZ2A, KLC1, CHRFAM7A, MTMR2, METTL16, ZBTB40, H2BC18, YKT6, N4BP3, BICD1, SCX, ATXN7L3,
DNASE1, TMEM164, PSPN, BLTP2, ILF3, ZNF8, YEATS2, CYB561D1, CSNK1G1, ANKRD27, GPC2, MIR3654, CCDC62, KLC2, PLEKHG4, IGSF9B, GPD2, TSC1, ALDOA, FOXK1, SRF, CCDC183, ZNF607, ZNF621, GYS1,
TMTC2, TAS2R4, GNA12, FBF1, DCAF16, LRRC1, AJM1, ABL1, IGF1R, MINAR1, HAGHL, PDPK1, MTCL2, LLGL1, KLHL35, NPHP4, TNPO2, SBF1, TP53BP1, H2AC7, CCDC78, TAF4B, CIMIP5, STARD9, CCDC136,
CNGA4, PPP6R1, RUSC1, MEAK7, OXCT1, TCF3, CBFA2T2, ABCC5, ZNF646, PRELID3A, EXTL1, LRRC56, MAFG, USP22, CCDC6, SLX4, FAM219B, DLK2, FOXH1, ZNF296, NSMAF, RAB3GAP1, OBSCN, KIAA1614, GGA3,
STRIP1, LMNB2, KHDC1, EEF2, RAB9B, TULP4, GLS, KCNH4, E2F4, CHRNA7, H2AC25, GPSM2, CACTIN-AS1, SLC35E2A, SNX32, CEP250, PNCK, ANKS6, INPP5F, MTA1, LPCAT4, PLXNA3, SCN5A, TBC1D14, TMEM120B,
SMG5, MED24, DPH7, SLC38A5, DNM1L, GTPBP2, PHF21A, RGP1, AP2B1, TBC1D13, ZNF142, ASB6, SCMH1, EFR3B, CHD3, ABCC10, CS, TTBK2, KDM3B, ULBP3, PFKP, CDK16, ANKS3, MNMIP1, OTUD3,
ATP1B3, GON4L, MACIR, PTPDC1, SUGP2, MACF1, POLR3D, SYNGAP1, ZNF391, ZNF233, PLCD3, PGS1, ZNF384, ACIN1, INPP5J, CRHR1, LDB1, HPDL, NSD2, PKD1, CNOT6, MMP17, SMPD4, PSMC3IP, CAMKK1,
MGAT5, ST8SIA1, SUPT20H, ZNF696, CACNB3, KATNIP, TPGS1, SPRED3, HSP90AB1, VPS39, CEL, ZNF701, ARHGEF2, NSD1, NR2C2, SLC45A4, ARHGAP39, L3MBTL1, SLC7A11, FAR1, SLC25A6, ARMC9, SLC4A3, MICAL1, VASH2,
CACNB1, GMEB2, PLXNA1, MMS19, STRIP2, CELSR3, CCAR2, SPTBN5, IP6K1, ZNF843, XRCC1, SLC75A1, RTL10, NKPD1, SLC35F2, CTU1, RAB6B, MIER2, ACLY, SIN3B, FSD1L, CFAP119, RSPH9, CDH24, CHD4,
ZNF431, LZTS2, LDHB, RNFT2, EPS15L1, MAP4, STX6, ENTPD3, ATXN7L2, PCYOX1L, TET3, MAPKBP1, SIPA1L3, USP49, GGN, LARP1, ANKRD13B, NUP188, NFAT5, SPATC1L, C2CD3, CDKL5, INPPL1, SCRIB, FANCE,
GPR63, SH2B2, UBE2S, ABR, KMT5C, RBM19, GPATCH8, FLVCR1, CABYR, TNFRSF6B, MYEF2, GPSM1, MARK2, PYGO2, SLC2A1, ZNF738, ADGRL1, SLC26A6, LRRC37B, GK5, ZSCAN20, UBAP2L, CAPNS1, FOXJ3, ZNF28,
FBXO43, H3-7, HEATR6, POLR1A, TEX22, C21orf58, CHAF1B, KCND1, TRAK1, CAPN15, SLC52A2, FLII, SENP3, NDRG3, ICAM5, FLNA, CDC37, USP54, ABHD17A, XYLT1, SPECC1, MSANTD1, NSMF, SPEG, MGAT5B,
BRSK2, ASB1, METTL9, MTHFD1L, B4GALNT4, PLEKHG2, SLC35E4, KRABD3, PLCG1, MCM3AP, ANKRD33B, MCOLN3, ZNF365, ZFP82, BCL2L2-PABPN1, HUWE1, HGS, PPP1R37, UBE2O, PRRT3, IQCE, SNRPA, TRIM59, HES4, ABCC1,
CEP152, C2orf81, TUBA1A, NPLOC4, HHIPL2, DIP2A, TRIM16, NDOR1, NUTM2E, PNMA1, TATDN2, TLNRD1, KCTD2, PYGB, WNK4, CAMSAP1, PMFBP1, SREBF2, CAPN10, RALY, TFAP2E, NCOA5, UBE2I, DMWD, STK39,
CACTIN, HERC2, FBXL18, AFF2, GTF3C1, USP21, GLI4, ENTPD4, ZNF500, KIF18B, MAPRE1, ZNF71, CASKIN1, CTDNEP1, ZBTB34, CASC3, STK33, UVSSA, BBS7, DNAJC18, IMPDH1, DGKZ, PWWP2B, MPP2, PHF19,
DYNC1H1, DLG3, RNF24, PKN3, CYTH2, TCOF1, ZNF668, LRRC37A, CEP97, WASF2, STRN4, TCF20, POLDIP3, LRRC37A2, CSNK1G2, ELMO2, DISP2, ALDH1L2, ZNF827, AUNIP, RAVER2, WASHC2C, ZNF320, CACNA1B, CYTH3,
HMGXB3, TBC1D22B, HIF1AN, ZNF785, XRCC3, HDAC7, LCOR, GCN1, YWHAZ, MLLT1, KIAA0753, SPDEF, NPEPPS, HP1BP3, KPNB1, ACYP1, DNM3, STK35, NOA1, OXTR, NDE1, INCENP, CASTOR2, NCAPD2, RALGAPB,
MYCBPAP, AP4M1, TAS2R5, ZNF609, ATP13A2, HIPK1, MECP2, FCHSD1, NUP93, AXIN1, TAOK2, ZDHHC13, NFATC2IP, PRDM4, ZFC3H1, MCM8, SLC38A1, SPINDOC, CCDC93, ARID3A, ARHGEF11, INTS9, ZNF215, LRIG2, CLHC1,
RNF216, PDPR, ZNF74, PRDM5, CDC7, EFCAB7, MPRIP, WNT2B, CDH3, TRIP13, SPATS2, ITGB8, UBXN7, HSDL1, TRIM11, CHST10, ZSWIM4, CCNE1, ITPR3, ZNF219, AREL1, SLC29A2, RALGPS1, TUBA1B, SCRN1,
RABGAP1, ZFYVE26, ACACA, DBF4B, HMGA1, SAPCD2, DSTYK, CDC25A, LETM2, UBE2Z, ZNF287, SACS, TRRAP, DOT1L, MSI2, GOLGA3, GALNT10, FOXK2, NPAS1, ARL17A, UNKL, SLC39A10, PSKH1, MLLT3, SAMD15,
BARD1, OSBPL7, DMPK, GPR107, USP34, GTPBP1, MBOAT2, LSM7, RANBP3, SETD4, TANC2, DUSP18, EYA3, RACK1, CCDC74B, DAZAP1, STK11IP, SMCR8, CEMIP, CA12, PROB1, NPIPP1, FOCAD, TICRR, PTPN14,
EHMT2, CBL, CHFR, H3C15, TONSL, ZNF486, SYNGR3, EIF4G2, FAM53C, EXTL3, NXPH3, SUPT16H, MRTFB, L1CAM, MFGE8, MYO9B, DLG5, FAM53B, NSD3, SLC7A6OS, CEP164, DBN1, BRPF1, TRIM65, SLC6A6,
BCAT1, MEX3B, TEDC2, MAF1, CBX5, TRIM28, ZNF724, ANKRD61, ARHGEF33, NCBP3, ZNF518B, SMARCC1, ATP8B2, REM2, TBC1D10B, POMT2, EXOG, RADIL, MAMSTR, B3GNT5, TECPR2, SMAD2, FHDC1, SOX15, TAOK1,
MAP3K12, PAK6, OSBPL3, C4orf46, FUT8, ITGA2, EIF3D, UNC119, CNTROB, ZNF283, STK36, SRCAP, ZNF286A, PRRC2B, FIGNL1, TMEM67, CSRNP2, ATP1A1, PLEKHM2, AP3B2, HTT, NANOS1, MACROH2A1, ARFGAP1, SLC9A5,
SPDL1, PPP4R1, FAM168B, CARM1, PPIP5K1, NEURL4, ANKIB1, PRDM2, GPRIN1, GTF2F1, NUMBL, ACAP3, NF2, KIF3A, UHRF1, H4C16, UBC, NIPSNAP2, GTF3C2, DRP2, CNTNAP1, POLD1, MTHFD2, DCTN1, ADAT3,
BCL9, SMG7, SLC41A1, BTBD7, ARHGEF39, E2F1, RIMKLB, ZNF43, STAM, ZNF526, ZNF321P, KLF13, MED13L, EVI5L, ZDHHC8, ZNF341, RARG, BEST4, STK32B, FAM184B, AGO2, TMEM132A, LEMD2, RNF214, PPP2R1A,
NCOA6, NCDN, SLC26A2, ARPP19, ORC6, POC5, BTBD8, NHLH1, ZNF699, PITPNM1, ZNF346, NVL, TRIM46, WDR62, PPFIA4, LARP4B, SLFNL1, DNAJC5, FUBP1, TRIO, CKAP5, ZMYM1, IGDCC4, ITGA6, DENND5A,
BDNF, XRCC2, MUC1, MSTO1, TTF2, LINC02210, STX1A, ZNF107, CDCA7, SEPTIN2, FTSJ1, AHNAK2, PIAS3, NACC1, DNM2, DSCC1, ZNF81, HSF2BP, BCAS4, HMGN4, QARS, MTHFSD, TRAF3, ARHGAP11B, YBX3,
RBPJ, PHC1, SMYD5, CROCC, ESYT3, PIGS, ARMCX6, RCC2, TRPC1, EFHC2, PGAP1, ZC3HAV1L, DGCR2, DNMT1, ZBED4, GNB3, LCMT1, SNPH, SNX15, GAPDH, PORCN, MTMR8, TPM4, KIF24, CASTOR3P,
TFCP2, LMTK3, IFT140, EIF4ENIF1, MAP2K2, KDM5C, FANK1, ZNF474, RNF145, WWC3, ZNF589, EDC3, ARHGAP33, STK11, SAMTOR, PPP4R1L, RAPGEFL1, RNF34, TCERG1, HK2, XKR6, CYREN, GJC1, PAQR4, PRR7,
CEP85, DIRAS1, PPP2R3B, UBA2, PAPSS1, RHNO1, MED15, METTL3, ZNF665, HACE1, STXBP1, KMT2A, SEC24C, EXOSC10, ENOX1, MID1IP1, KLHL11, NAT10, SSBP4, PHRF1, SPTAN1, NCK2, SLC7A5, AFG2A, FGD1,
RAPGEF1, GRAMD1A, ADGRB2, NAT14, SMYD4, FAM81A, GALNT7, EHMT1, MICALL1, TRABD, XPO7, ERFE, ARIH2, N4BP1, CDCA4, EXOC7, TCF19, SP1, GNB1, MAML1, GNB1L, TMED3, CASP2, ITGA3, PIK3C2B,
DNAJC6, C1orf159, ECT2, RPP38-DT, PFKM, PIP5K1C, SMURF2, TMC7, ZNF496, SFI1, RPGRIP1L, DDX42, ZFHX2, ZNF135, ZNF713, ZNF714, KIF7, TMPPE, IFT80, SEMA4F, KAT6A, ZNF578, GPR179, TRDMT1, ARC,
SLC6A8, ZNF273, ZFP28, KLHL42, ATF7, SAMD4B, EIF4G3, FAM86B1, METTL4, CIZ1, ZBED5, H2AX, DDHD1, PACS1, ARHGAP11A, SLC9A1, IRGQ, SMARCD1, CSTPP1, IQUB, MARS1, ZNF598, GDI1, KARS1, GSTP1,
PUM1, TRPC4AP, RTL6, ELL3, HNRNPM, MAP3K4, SUDS3, SMARCC2, EFHB, CAD, MIF, STXBP4, SSH1, IARS1, CAVIN4, IRAK1, SPECC1L, SUN1, DVL3, CNNM4, FBXL2, TMEM184B, BTG3, TOP6BL, ATXN1L,
PROSER1, PACS2, ATP6V1G2, PTDSS2, FAAP20, MCF2, RAB36, EHD1, TM4SF19, ESR2, PA2G4, COL4A6, ANKLE2, SLC9D1, TRIM7, LIPE, BSG, ST6GALNAC4, ZNF783, SMG9, CLEC16A, SUCO, ZNF117, H2AC15, DDX39A,
B4GALNT1, MAP3K9, HECTD4, G6PD, ARHGEF10, CENPL, ADCY3, MLLT11, WDHD1, ADM5, TMCC2, MSH2, CD2BP2, ZBTB12, E2F7, PCNX3, GNL3L, NME1-NME2, PRKRIP1, NOP9, CCDC28B, ANKRD13D, MCRS1, RAB3D, ARHGEF19,
PRKDC, SMARCA4, WFIKKN1, TMEM132B, DNAH17, PPP2R3A, TIGD5, AFAP1, LRP12, COL17A1, ARL2, KIF18A, CORO6, DGKD, KSR1, CHST12, WDR35, CUBN, KIF23, FAM217B, CBX2, SKA1, STMN3, NCKAP5L, TMED8,
GIGYF2, NAV1, SLC9A6, ARID1B, UBQLN4, TRMT1, SPOCD1, ATP6V1G2-DDX39B, PPIL2, YWHAQ, WDR5, VGLL4, FREY1, MN1, LMAN1L, MTOR, MRGBP, PRRC2A, RBM12, IMPDH2, GAREM2, UBR5, CMTM4, SLC12A6, DYNC1LI2,
RCC1, MED1, SZRD1, TARDBP, PRXL2B, FANCG, FBL, CDC45, TMEM259, YBX1, SLC35E2B, TAF6, SUPT6H, RPUSD1, CLIP2, ZNF707, NPTXR, CENPI, BOC, UGGT1, MATCAP1, ZBED6, SNRNP70, XPR1, DYRK2,
CSNK1D, ANK1, FBXO41, MAPK15, REEP2, ZNF532, RBL1, BEGAIN, KLF8, PRR19, CCDC163, PPP2R5D, TBX1, EPS8L1, ZNF841, ADGRB1, C19orf47, SLCO5A1, PABIR2, CDC6, CCDC97, MED25, PTGES, PHEX, PRRT4,
ANKRD9, NTRK1, CEP126, NQO1, PKIA, LDAF1, SMG1, DRC10, MELTF, MYO19, AGO1, CHST6, LENG8, MTPN, ZC3H4, TMSB10, QRICH1, CHEK1, UBE2T, UBN1, NT5DC2, DCTN5, UBE2Q2, RTKN2, RBM14-RBM4,
PDP1, SULT2B1, BRAT1, RNF38, DGCR8, TUBA1C, CUZD1, ERV3-1, ZZEF1, MTR, ZNF544, ZBTB45, NUTM2A, PCNX2, DHX57, MMS22L, SPMIP8, NCLN, SINHCAF, PLEKHH1, CSKMT, NEDD1, JARID2, VPS45, SNAPC2,
KIF2A, ZMIZ1, GPR173, PRPF39, GTPBP3, CDCA2, CELSR2, MAPK8IP3, RRP12, PPRC1, ZNF106, FRYL, CPSF6, CACNA1F, MEGF8, KIAA1549, DEF8, PDZD7, C5orf34, TMEM158, ENTREP3, ZNF354A, HACD1, MZF1, CHST5,
RASGEF1A, ZNF562, ARF3, INTS1, ACTA1, ARF1, POLQ, EIF3I, CFAP58, URB1, PPM1F, CACNA1G
